GO term: nuclear-transcribed mRNA catabolic process, non-stop decay
Species: Aspergillus nidulans FGSC A4
Database: Gene Ontology annotations
Description: The chemical reactions and pathways resulting in the breakdown of the transcript body of a nuclear-transcribed mRNA that is lacking a stop codon.
Identifier: GO:0070481
Synonyms: non-stop decay; non-stop mRNA decay; nonstop mRNA decay; nuclear-transcribed mRNA breakdown, non-stop decay; nuclear-transcribed mRNA catabolism, non-stop decay; nuclear-transcribed mRNA degradation, non-stop decay
Parent terms: is a nuclear-transcribed mRNA catabolic process
Aspect: biological process
Evidence codes: IBA biological aspect of ancestor; IEA electronic annotation

Genes annotated directly (4):
- ANIA_00653 (Smr domain-containing protein): involved in, IEA
- ANIA_04530 (putative translation factor pelota): involved in, IEA
- ANIA_11250 (exosome non-catalytic core subunit CSL4): involved in, IBA; IEA
- htz1 (histone H2AZ): involved in, IEA
